Organism: Homo sapiens
Source: Harmonizome dataset DISEASES Experimental Gene-Disease Association Evidence Scores
Set type: disease
Association: gene-disease associations by integrating evidence from experimental studies
Measurement: genetic association by data aggregation from genome-wide association and other genetic association studies

Genes (11):
TIPARP BNC2 BABAM1 HOXD3 CHMP4C HNF1B MLLT10 ANKLE1 SKAP1 LUZP2 WNT4

Gene list: ovarian cancer
A female reproductive organ cancer that is located_in the ovary. (Human Disease Ontology, DOID_2394)
